Organism: Mus musculus
Source: Mouse Genome Informatics, Mammalian Phenotype annotations of single-gene genotypes

Genes whose perturbation gives this phenotype (10):
- Rdh12 (retinol dehydrogenase 12): Rdh12<tm1Kpal>/Rdh12<tm1Kpal> PMID:17032653; Rdh12<tm1Kpal>/Rdh12<+> PMID:17032653
- Rdh5 (retinol dehydrogenase 5): Rdh5<tm1Drie>/Rdh5<tm1Drie> PMID:15634683; Rdh5<tm1Wsb>/Rdh5<tm1Wsb> PMID:11907141
- Plin2 (perilipin 2): Plin2<tm1Itl>/Plin2<tm1Itl> PMID:18606814
- Rlbp1 (retinaldehyde binding protein 1): Rlbp1<tm1Jsa>/Rlbp1<tm1Jsa> PMID:11301032
- Rpe65 (retinal pigment epithelium 65): Rpe65<tm1Lrcb>/Rpe65<tm1Lrcb> PMID:17933883
- Rho (rhodopsin): Rho<Tvrm4>/Rho<+> PMID:20207741; Rho<Tvrm1>/Rho<+> PMID:20207741
- Rdh8 (retinol dehydrogenase 8): Rdh8<tm1Kpal>/Rdh8<tm1Kpal> PMID:15755727
- Rdh11 (retinol dehydrogenase 11): Rdh11<tm1Tsyk>/Rdh11<tm1Tsyk> PMID:15634683; Rdh11<tm1Akjc>/Rdh11<tm1Akjc> PMID:15790565
- Rbp1 (retinol binding protein 1, cellular): Rbp1<tm1Ipc>/Rbp1<tm1Ipc> PMID:12036972
- Abca4 (ATP-binding cassette, sub-family A member 4): Abca4<tm1Ght>/Abca4<tm1Ght> PMID:10412977

Phenotype: delayed dark adaptation
increase in time required for the eye to recover its sensitivity in the dark following exposure to bright lights
Identifier: MP:0003011
Parent terms: is a abnormal eye physiology
